Organism: Candida parapsilosis CDC317
Source: Gene Ontology annotations
Aspect: biological process
Evidence codes: IEA electronic annotation

Genes annotated directly (3):
- HXK2 (hexokinase 2): acts upstream of or within, IEA
- GLK1 (glucokinase): acts upstream of or within, IEA
- HXK1 (hexokinase 1): acts upstream of or within, IEA

Further genes annotated to more specific terms (4):
TPK2, GPA2, CYR1, SRV2

GO term: intracellular glucose homeostasis
A homeostatic process involved in the maintenance of a steady state level of glucose within a cell.
Identifier: GO:0001678
Synonyms: cell glucose homeostasis; cellular glucose homeostasis
Parent terms: is a glucose homeostasis; is a intracellular chemical homeostasis
Child terms with annotated genes: cellular response to glucose stimulus (4)
